GO term: protein localization to site of double-strand break
Species: Saccharomyces cerevisiae S288C
Database: Gene Ontology annotations
Description: Any process in which a protein is transported to, or maintained at, a region of a chromosome at which a DNA double-strand break has occurred.
Identifier: GO:1990166
Synonyms: protein localisation to site of double-strand break; protein localization to double-strand break site; protein localization to site of DSB
Parent terms: is a protein localization to chromosome
Aspect: biological process
Evidence codes: IBA biological aspect of ancestor; IMP mutant phenotype

Genes annotated directly (3):
- MSC1 (double-strand break repair enhancer MSC1): acts upstream of or within, IMP PMID:39021806
- CUS2 (U2 snRNP complex subunit CUS2): involved in, IBA
- ZIP1 (Zip1p): involved in, IMP (part of double-strand break repair via homologous recombination; has input CST9) PMID:23593021
